# CDK13

Organism: Homo sapiens
Source: miEAA, NPInter mature

microRNAs (58):
- hsa-miR-1323
- hsa-miR-323b-3p
- hsa-miR-548c-3p
- hsa-miR-513b-5p
- hsa-miR-196a-3p
- hsa-miR-559
- hsa-miR-548l
- hsa-miR-330-3p
- hsa-miR-539-5p
- hsa-miR-488-3p
- hsa-miR-338-3p
- hsa-miR-19a-3p
- hsa-miR-573
- hsa-miR-98-5p
- hsa-miR-764
- hsa-miR-203a-3p
- hsa-miR-548b-3p
- hsa-miR-548m
- hsa-miR-146a-3p
- hsa-miR-548j-5p
- hsa-miR-335-3p
- hsa-miR-18b-3p
- hsa-miR-581
- hsa-miR-377-3p
- hsa-miR-548w
- hsa-miR-548d-3p
- hsa-miR-548i
- hsa-miR-181a-2-3p
- hsa-miR-527
- hsa-miR-548a-5p
- hsa-miR-19b-1-5p
- hsa-miR-125a-3p
- hsa-miR-548h-5p
- hsa-miR-196b-3p
- hsa-miR-548k
- hsa-miR-200a-3p
- hsa-miR-3154
- hsa-miR-520d-3p
- hsa-miR-657
- hsa-miR-599
- hsa-miR-1228-3p
- hsa-miR-511-5p
- hsa-miR-141-3p
- hsa-miR-192-3p
- hsa-miR-888-3p
- hsa-miR-524-3p
- hsa-miR-548q
- hsa-miR-556-3p
- hsa-miR-1299
- hsa-miR-296-3p
- hsa-miR-4307
- hsa-miR-518a-3p
- hsa-miR-548u
- hsa-miR-128-3p
- hsa-miR-548o-3p
- hsa-miR-552-3p
- hsa-miR-215-5p
- hsa-miR-18a-3p
